Organism: Homo sapiens
Source: Enrichr library Rummagene kinases
Set type: gene sets mined from supplementary tables of open-access papers
Resource: https://rummagene.com/

Genes (14):
- VEGFA (vascular endothelial growth factor A)
- HSPB1 (heat shock protein family B (small) member 1)
- CDKN1A (cyclin dependent kinase inhibitor 1A)
- SPHK1 (sphingosine kinase 1)
- SERPINE1 (serpin family E member 1)
- PTGS2 (prostaglandin-endoperoxide synthase 2)
- CDCP1 (CUB domain containing protein 1)
- ENO2 (enolase 2)
- FN1 (fibronectin 1)
- NOX4 (NADPH oxidase 4)
- IL1B (interleukin 1 beta)
- SMAD7 (SMAD family member 7)
- SLC16A4 (solute carrier family 16 member 4)
- ITPR1 (inositol 1,4,5-trisphosphate receptor type 1)

Gene list: PMC6369536-LSA-2018-00228 TableS4.xlsx-genes Target Of HIF1a-DM-aKG-sensitive Genes That Are Targets Of HIF1a DMPK
Study: PMC6369536
